microRNA set: FHL3
Species: Homo sapiens
Database: miEAA, miRTarBase mature

microRNAs (2):
- hsa-miR-20a-5p
- hsa-miR-320a-3p
